Organism: Canis lupus familiaris
Source: Gene Ontology annotations
Aspect: cellular component
Further genes annotated only to more specific terms: 606
Evidence codes: EXP inferred from experiment; IBA biological aspect of ancestor; IEA electronic annotation; ISA sequence alignment; ISS sequence or structural similarity; NAS non-traceable author statement; TAS traceable author statement

Genes annotated directly (29):
- AGR2 (anterior gradient 2, protein disulphide isomerase family member): is active in, IBA; IEA | located in, IEA
- KCNMA1 (potassium calcium-activated channel subfamily M alpha 1): located in, ISA PMID:8973172
- SLC35B4 (solute carrier family 35 member B4): part of, IEA
- SEC61B (SEC61 translocon subunit beta): located in, TAS PMID:8107851
- POFUT3 (protein O-fucosyltransferase 3): is active in, IEA; ISS
- FOS (Fos proto-oncogene, AP-1 transcription factor subunit): part of, IEA
- STT3B (STT3 oligosaccharyltransferase complex catalytic subunit B): located in, EXP PMID:12887896; IEA
- RPN2 (ribophorin II): located in, EXP PMID:12887896; IEA
- HYOU1 (hypoxia up-regulated 1): located in, NAS PMID:10837345; IEA
- RAB1A (RAB1A, member RAS oncogene family): is active in, IEA; IBA | located in, IEA; ISS
- DDOST (dolichyl-diphosphooligosaccharide--protein glycosyltransferase non-catalytic subunit): located in, EXP PMID:12887896; IEA
- CNR2 (cannabinoid receptor 2): part of, IEA
- EEF1D (eukaryotic translation elongation factor 1 delta): colocalizes with, IEA
- RSAD2 (radical S-adenosyl methionine domain containing 2): is active in, IBA | located in, IEA | part of, IEA
- H6PD (hexose-6-phosphate dehydrogenase/glucose 1-dehydrogenase): is active in, IBA; IEA | located in, IEA
- SPAST (spastin): colocalizes with, IEA | located in, IEA
- ANKRD13C (ankyrin repeat domain 13C): colocalizes with, IBA | located in, IEA
- VHL (von Hippel-Lindau tumor suppressor): located in, IEA; ISS | is active in, ISS
- HACD1 (3-hydroxyacyl-CoA dehydratase 1): located in, ISS
- SDR16C5 (short chain dehydrogenase/reductase family 16C member 5): colocalizes with, IEA
- TLR9 (toll like receptor 9): is active in, IEA | located in, IEA; ISS
- TOR1A (torsin family 1 member A): located in, IEA | part of, IEA
- ENTPD5 (ectonucleoside triphosphate diphosphohydrolase 5 (inactive)): located in, IEA | part of, IEA
- CASQ1 (calsequestrin 1): is active in, IBA | located in, IEA; ISS
- LEMD2 (LEM domain nuclear envelope protein 2): colocalizes with, IEA
- UFSP2 (UFM1 specific peptidase 2): is active in, IBA; IEA | located in, IEA
- UVRAG (UV radiation resistance associated): located in, IEA | part of, IEA
- SAYSD1 (SAYSVFN motif domain containing 1): is active in, IBA; IEA
- CLN8 (CLN8 transmembrane ER and ERGIC protein): is active in, IBA | located in, ISS; IEA

Genes annotated directly: located in, IEA (509):
A0A8I3MPJ5, A0A8I3NN07, A0A8I3NWL4, A0A8I3NY67, A0A8I3P0X2, A0A8I3PHR6, A0A8I3PKQ4, A0A8I3PRT5, A0A8I3PVH6, A0A8I3QAD1, A0A8I3QGS6, A0A8I3S8W0, A1CF, ABCA17, ABCA8, ABCB6, ACO1, ACSBG1, ACSBG2, ACSL1, ADAMTS9, AGA, AGMO, AGPAT4, AHSA1,
ALOX5AP, AMBP, AMBRA1, ANGEL1, ANO9, APBB2, APH1A, APOB, APOE, APP, AQP11, ARL6IP1, ARSA, ARSD, ARSF, ARSH, ASB11, ATF6, ATG2B, ATG4B, ATL1, ATL2, ATP10A, ATP10B, ATP10D,
ATP2B2, ATP8A1, ATP8B1, AUP1, B3GALNT2, B3GALT5, BACE1, BAK1, BCAP29, BCAP31, BCHE, BCL2, BCL7B, BFAR, BSCL2, C18orf32, C19orf12, CALR, CALR3, CALU, CAMLG, CAPN2, CATSPER3, CAV1, CAV3,
CAVIN1, CCDC3, CCDC47, CCDC88A, CCDC88B, CDNF, CDS1, CDS2, CERT1, CES2, CGRRF1, CHI3L1, CIDEC, CISD2, CKAP4, CLCC1, CLEC18C, CLGN, CLPTM1L, CNBP, CNIH4, CNPY3, COL15A1, COL26A1, COL6A1,
CPED1, CPQ, CPT1C, CRAT, CREB3, CREB3L1, CREB3L2, CREB3L3, CREB3L4, CREG2, CRELD2, CTSW, CUBN, CYB561D2, CYB5R3, CYB5R4, DBI, DDRGK1, DERL2, DERL3, DGAT2, DHCR24, DHCR7, DHDDS, DHH,
DHRS1, DLG1, DNAJB11, DNAJB12, DNAJB14, DNAJB9, DNAJC1, DNAJC10, DNAJC18, DNAJC3, DNASE1L1, DNASE1L3, DPM1, DTNBP1, DUS2, EBP, ECPAS, EDEM1, EHD4, ELOVL1, ELOVL2, ELOVL3, ELOVL4, ELOVL5, ELOVL6,
ELOVL7, EMC1, EMC6, ERAP1, ERGIC3, ERLEC1, ERLIN1, ERLIN2, ERO1B, ERP27, ESYT1, EXT1, EXTL2, FAIM2, FAM20A, FDFT1, FGB, FGFR4, FIBIN, FKBP2, FKBP7, FKTN, FNDC4, FNDC5, FURIN,
GANAB, GBA1, GBA2, GDPD1, GDPD3, GET3, GGH, GHDC, GOLT1A, GPAA1, GPAT4, GPC2, GPER1, GPR153, GPR85, GPX7, GRIK5, GRIN2A, GSG1, HACD2, HACD3, HACD4, HACE1, HADHB, HERPUD1,
HM13, HMGB1, HRC, HS1BP3, HSD17B11, HSD17B12, HSD17B7, HSPA5, HSPBP1, HTT, IHH, IKBIP, INSIG1, INSIG2, ITGA5, ITGA8, ITPKB, ITPR1, ITPR2, ITPR3, JAGN1, JMJD8, JPH1, JPH2, JPH3,
JPH4, KCNG3, KCNQ1, KCTD17, KDELR3, KDSR, KEAP1, KIFAP3, LACC1, LCN2, LCTL, LDAH, LMAN1, LNPK, LOC100683335, LOC100684247, LOC100685665, LOC102153461, LOC119870527, LOC481043, LOC608150, LOC609055, LOXL2, LPCAT1, LPGAT1,
LRAT, LRP5, LRP6, LRPAP1, LRRC59, LRRK2, LSG1, MAGT1, MAMDC2, MAN1A1, MAN1C1, MANF, MAP2K1, MAP2K2, MARCHF5, MARCHF6, MBOAT4, MBOAT7, MCFD2, MESD, MGAT4A, MGAT4D, MINAR2, MLC1, MLEC,
MMP27, MOGAT1, MOGAT2, MOGS, MOSPD2, MPDU1, MRAP2, MTMR9, MYLK2, NAT8, NBAS, NBEAL2, NCK1, NCK2, NCSTN, NECAB3, NHLRC1, NLRP3, NOTCH1, NOX4, NPC1, NPLOC4, NRROS, NT5C3A, OGN,
ORMDL1, ORMDL3, OS9, P4HA1, P4HA2, P4HA3, P4HTM, PACS2, PANX1, PAPOLB, PARK7, PARP16, PCYT1A, PDCL3, PDZD2, PEDS1, PEF1, PEX3, PHTF1, PHTF2, PIEZO1, PIGN, PIGP, PIGV, PINK1,
PIP4K2C, PKD2, PKD2L1, PLCD4, PLD3, PLD4, PLEKHF2, PLOD1, PLOD3, PMEL, POFUT2, PORCN, PPT1, PRKCE, PRNP, PSENEN, PSMF1, PTGES, PTPN2, PUM3, PXDN, PYCARD, RAB32, RAB3GAP1, RAP1GDS1,
RAPGEF3, RASGRF2, RCN1, RDH14, REEP2, RER1, RETREG2, RETREG3, RGMA, RINT1, RIPK2, RNF122, RNF13, RNF139, RNF183, RNFT1, RPL10A, RPL13, RPL14, RPL24, RPL28, RPL9, RPN1, RPS16, RPS25,
RPS27A, RPS3, RRBP1, RTN2, RTN4, SACM1L, SAR1A, SCARA3, SCD, SCN5A, SDF2, SDF2L1, SEC16A, SEC23B, SEC23IP, SEC61A1, SEC62, SEC63, SELENOK, SELENOM, SELENOS, SELENOT, SERAC1, SERPINH1, SGPP1,
SGPP2, SHH, SHISA5, SIL1, SLC22A13, SLC26A11, SLC35B1, SLC35D1, SLC35D3, SLC39A6, SLC39A7, SMO, SMPD3, SOAT2, SORL1, SPCS3, SPHK2, SQSTM1, SSR2, SSR3, SSR4, STAU2, STBD1, STC2, STIM1,
STS, STUB1, SULF1, SULF2, SV2A, TAFA1, TAP2, TAPBPL, TBC1D20, TBXAS1, TECRL, TENM2, TEX264, TGM2, THADA, THBS1, THBS4, THY1, TICAM2, TMBIM1, TMC6, TMC8, TMCC2, TMCC3, TMCO1,
TMEM100, TMEM119, TMEM120A, TMEM132A, TMEM50A, TMEM64, TMEM97, TMPRSS3, TMT1A, TMTC1, TMTC2, TMX1, TMX3, TOMT, TOR1B, TP63, TPBG, TRAPPC1, TRAPPC2L, TRAPPC3, TRAPPC3L, TRAPPC4, TRAPPC5, TRAPPC6A, TREX1,
TRIM59, TRPM1, TSPO, TSPO2, TUNAR, UBAC2, UBQLN4, UBXN2B, UBXN8, UGT8, UNC93B1, USP20, USP25, VAPB, VASH1, VCP, VCPIP1, VKORC1, VMA12, VRK2, VTN, WFS1, WNT3, XBP1, YIF1B,
YIPF4, YIPF5, YKT6, ZDHHC1, ZDHHC13, ZDHHC18, ZDHHC21, ZFYVE1, ZW10

Genes annotated directly: is active in, IBA | located in, IEA (191):
A0A8I3MHY8, A0A8I3MTP2, ACER1, ACSBG3, ACSL3, ACSL4, ACSL5, ACSL6, ADPGK, AGPAT1, AGPAT2, AGPAT3, AGPAT5, ALG1, ALG10, ALG3, AMFR, ANKLE2, AOC3, ARV1, ASPH, ATP11A, ATP11B, ATP11C, BNIP1,
BNIP3, BNIP3L, CDC50A, CDC50B, CDC50C, CDKAL1, CERS1, CERS2, CERS5, CNPY1, CNPY2, COPG1, COPG2, CRTAP, CST7, CWH43, CYP19A1, EBPL, EDEM2, EDEM3, EI24, ERG28, ERGIC1, ERGIC2, ERN1,
ERN2, ERP29, FA2H, FAF1, FAF2, FATE1, FKBP10, FKBP11, FKBP9, G6PC1, G6PC2, G6PC3, GIMAP1, GIMAP2, GIMAP8, GOLT1B, GPAT3, HHAT, HMGCLL1, HMOX1, INPP5K, KDELR1, KDELR2, KLHL14, KSR1,
LCLAT1, LOC106557472, LOC119865231, LOC119868760, LOC119869267, LOC119873342, LOC480667, LPCAT2, LPCAT4, LTC4S, MAN1A2, MGAT4B, MGST2, MGST3, MTTP, NDFIP1, NDFIP2, NENF, NSDHL, P3H1, P3H2, P3H3, P3H4, P4HB, PDIA2,
PDIA3, PDIA4, PDIA5, PDIA6, PDILT, PEMT, PGAP1, PGRMC1, PGRMC2, PIGL, PIGQ, PIGW, PLA2G4A, PLOD2, PNLDC1, PNPLA6, PNPLA7, POFUT1, POMT1, POMT2, PPP1R15A, PPP1R15B, PRDX4, PRKN, PRSS50,
PTPN1, RCN2, RCN3, RHBDD1, RNF103, RNF128, RNF5, SDF4, SERP1, SERP2, SEZ6, SEZ6L, SEZ6L2, SGPL1, SHISA2, SIGMAR1, SLC30A1, SLC30A9, SPTLC1, SQLE, SRD5A3, SSR1, STARD4, STIM2, STX18,
SUMF1, SUMF2, SURF4, TBC1D30, TEX2, TLCD3A, TLCD3B, TLCD4, TMED10, TMED3, TMED7, TMEM129, TMEM151A, TMEM203, TMEM214, TMEM247, TMEM259, TMEM33, TMEM35A, TMEM98, TMF1, TMTC3, TMTC4, TXNDC5, UBE2J2,
UBIAD1, UBXN4, UGGT1, UGGT2, USE1, USO1, VMP1, ZDHHC12, ZDHHC14, ZDHHC19, ZDHHC23, ZDHHC24, ZDHHC4, ZDHHC9, ZFAND2A, ZFAND2B

Genes annotated directly: is active in, IBA (24):
A0A8I3PRP2, LOC474642, CERS6, ZDHHC20, VMA22, ZDHHC7, CERS4, SMPD2, CASQ2, METTL9, A0A8I3NK50, RAB19, ZDHHC2, DPM2, A0A8I3NKE3, TMED6, ZDHHC3, HSP90B1, ZDHHC6, TMED11, TMED9, UBXN10, A0A8I3RV54, ACBD6

Genes annotated directly: is active in, IEA (17):
STEEP1, TAB1, TMX4, POFUT4, HSD17B6, DBNDD2, TIMM50, HSD11B1, MTOR, HSD17B8, PDCL2, SPG11, EIF2AK3, VPS13A, RNF186, ACAT1, SELENON

Genes annotated directly: located in, IEA; ISS (9):
ZP2, SRP68, PRKCD, CANX, PSEN1, CLN3, VWF, PKHD1, CLU

Genes annotated directly: is active in, IEA | located in, IEA (4):
SIRT6, ERO1A, CYBC1, PCK1

Genes annotated directly: located in, ISS; IEA (16):
- ANP32A (acidic nuclear phosphoprotein 32 family member A)
- ARSI (arylsulfatase family member I)
- CLN5 (CLN5 intracellular trafficking protein)
- CLN6 (CLN6 transmembrane ER protein)
- DUOX1 (dual oxidase 1)
- GJA1 (gap junction protein alpha 1)
- MYOC (myocilin)
- NPC2 (NPC intracellular cholesterol transporter 2)
- OSTC (oligosaccharyltransferase complex non-catalytic subunit)
- POMGNT2 (protein O-linked mannose N-acetylglucosaminyltransferase 2 (beta 1,4-))
- PRCD (photoreceptor disc component)
- PROC (protein C, inactivator of coagulation factors Va and VIIIa)
- SRP54 (signal recognition particle 54)
- SRP72 (signal recognition particle 72)
- TMEM258 (transmembrane protein 258)
- TP53 (tumor protein p53)

GO term: endoplasmic reticulum
The irregular network of unit membranes, visible only by electron microscopy, that occurs in the cytoplasm of many eukaryotic cells. The membranes form a complex meshwork of tubular channels, which are often expanded into slitlike cavities called cisternae. The ER takes two forms, rough (or granular), with ribosomes adhering to the outer surface, and smooth (with no ribosomes attached).
Identifier: GO:0005783
Synonyms: ER
Parent terms: is a intracellular membrane-bounded organelle; part of cytoplasm; part of endomembrane system
Child terms with annotated genes: endoplasmic reticulum lumen (64); smooth endoplasmic reticulum (15); rough endoplasmic reticulum (52); sarcoplasmic reticulum (52); endoplasmic reticulum quality control compartment (11); endoplasmic reticulum exit site (22); perinuclear endoplasmic reticulum (15); endoplasmic reticulum subcompartment (882); endoplasmic reticulum protein-containing complex (110)
